Organism: Homo sapiens
Source: miEAA, miRTarBase mature

microRNAs (2):
hsa-miR-335-5p, hsa-miR-106b-5p

microRNA set: ABTB2
